VWC2L
Homo sapiens, miEAA, miRTarBase mature

microRNAs (9):
- hsa-miR-1229-3p
- hsa-miR-1304-3p
- hsa-miR-30a-3p
- hsa-miR-30d-3p
- hsa-miR-30e-3p
- hsa-miR-329-5p
- hsa-miR-4464
- hsa-miR-4748
- hsa-miR-6509-5p
